Organism: Mus musculus
Source: Enrichr library MGI Mammalian Phenotype 2017
Set type: genes associated with a phenotype

Genes (50):
Celsr1, Ccn2, Lhcgr, Gli3, Mgp, Pbrm1, Speg, Lama5, Dagla, Syne1, Raf1, Atmin, Dhcr7, Prdm16, Fgf9, Fendrr, Sec24b, Fat4, Pthlh, Tcf21, Fgf10, Pcsk5, Fubp1, Pth1r, Cyld,
Hhip, Lrp4, Pkd1, Hes1, Kdm1a, Sufu, Scrib, Trps1, Adgra2, Fxr1, Dynll1, Fgfr2, Stk40, Errfi1, Fbln1, Dchs1, Lamc1, Eya1, Mmp14, Creb1, Vangl2, Fgf18, Ptges3, Hyal1, Crebbp

Gene list: MP:0003641 small lung
